# larynx morphogenesis

Organism: Mus musculus
Source: Gene Ontology annotations
Aspect: biological process
Evidence codes: IGI genetic interaction; IMP mutant phenotype

The process in which the larynx is generated and organized. The larynx is a continuation of the pharynx that is involved in breathing, sound production, and protecting the trachea against food aspiration.

Genes annotated directly (3):
- Fgf8 (fibroblast growth factor 8): acts upstream of or within, IGI with Fuz (occurs in larynx) PMID:28177282
- Fuz (fuzzy planar cell polarity protein): acts upstream of or within, IGI with Fgf8 (occurs in larynx) PMID:28177282; IMP (occurs in larynx) PMID:28177282
- Gli3 (GLI-Kruppel family member GLI3): acts upstream of or within, IMP (occurs in larynx) PMID:28177282

Identifier: GO:0120223
Synonyms: laryngeal morphogenesis
Parent terms: is a animal organ morphogenesis; part of larynx development
